Organism: Homo sapiens
Source: miEAA, NPInter mature

microRNAs (4):
hsa-miR-541-3p, hsa-miR-576-3p, hsa-miR-654-3p, hsa-miR-760

microRNA set: TOR3A
